Monocyte, Blood vessel
Homo sapiens, CellMarker 2.0

Cell Ontology: CL:0000576
Papers: Single-cell RNA sequencing reveals the cellular heterogeneity of aneurysmal infrarenal abdominal aorta. Cardiovascular research 2020 (PMID 32678909)
Tissue: Blood vessel
Condition: normal

Marker genes (3):
- C1QB (complement C1q B chain): experiment (PMID 32678909)
- CD68 (CD68 molecule): experiment (PMID 32678909)
- CDCA3 (cell division cycle associated 3): experiment (PMID 32678909)
